Organism: Xenopus laevis
Source: Alliance of Genome Resources disease annotations
Evidence codes: IEA electronic annotation

Associated genes (3):
- comt.S (catechol-O-methyltransferase S homeolog): implicated via orthology, IEA based on COMT (Hsa)
- comt.L (catechol-O-methyltransferase L homeolog): implicated via orthology, IEA based on COMT (Hsa)
- comt.2.S (catechol-O-methyltransferase gene 2 S homeolog): implicated via orthology, IEA based on COMT (Hsa)

Further genes annotated to more specific terms (18):
cfi.S, cfh.S, adamts13.L, c3.L, c1galt1c1.S, plat.L, f2.S, pla2g7.L, cd36.L, cd36.S, f2.L, cfb.S, cfh.L, cfb.L, cfi.L, c1galt1c1.L, mbl2.L, c3.S

Disease: uremia
A clinical syndrome associated with the retention of renal waste products or uremic toxins in the blood. It is usually the result of RENAL INSUFFICIENCY. Most uremic toxins are end products of protein or nitrogen CATABOLISM, such as UREA or CREATININE. Severe uremia can lead to multiple organ dysfunctions with a constellation of symptoms.
Identifier: DOID:4676
Synonyms: uremia of renal origin; uremias
Parent terms: is a kidney failure
Child terms with annotated genes: hemolytic-uremic syndrome (18)
